GOBP_POSITIVE_REGULATION_OF_MICROVILLUS_ASSEMBLY
Homo sapiens, MSigDB 2026.2.Hs, GO biological process

positive regulation of microvillus assembly

Exact source: GO:1903698

Members (5):
- TNIK (TRAF2 and NCK interacting kinase)
- RAPGEF6 (Rap guanine nucleotide exchange factor 6)
- STK26 (serine/threonine kinase 26)
- RAP2A (RAP2A, member of RAS oncogene family)
- RAPGEF2 (Rap guanine nucleotide exchange factor 2)
